Gene list: STRADB
Species: Homo sapiens
Database: Harmonizome dataset KEA Substrates of Kinases
Description: STE20-related kinase adaptor beta. This gene encodes a protein that belongs to the serine/threonine protein kinase STE20 subfamily. One of the active site residues in the protein kinase domain of this protein is altered, and it is thus a pseudokinase. This protein is a component of a complex involved in the activation of serine/threonine kinase 11, a master kinase that regulates cell polarity and energy-generating metabolism. This complex regulates the relocation of this kinase from the nucleus to the cytoplasm, and it is essential for G1 cell cycle arrest mediated by this kinase. The protein encoded by this gene can also interact with the X chromosome-linked inhibitor of apoptosis protein, and this interaction enhances the anti-apoptotic activity of this protein via the JNK1 signal transduction pathway. Two pseudogenes, located on chromosomes 1 and 7, have been found for this gene. Alternatively spliced transcript variants encoding different isoforms have been found for this gene. [provided by RefSeq, May 2011] (NCBI Entrez Gene Database, 55437)
Link: http://www.ncbi.nlm.nih.gov/gene/55437
Set type: kinase
Association: substrate-kinase associations from low-throughput or high-throughput phosphoproteomics data
Measurement: association by data aggregation

Genes (1):
STK11
